Organism: Homo sapiens
Source: Harmonizome dataset GO Cellular Component Annotations 2025
Set type: cellular component
Association: gene-cellular component associations from curated gene annotations
Measurement: association by literature curation

Genes (48):
- LRRC4C (leucine rich repeat containing 4C)
- GRIN3A (glutamate ionotropic receptor NMDA type subunit 3A)
- DAGLA (diacylglycerol lipase alpha)
- LRFN4 (leucine rich repeat and fibronectin type III domain containing 4)
- MPP2 (MAGUK p55 scaffold protein 2)
- CACNG4 (calcium voltage-gated channel auxiliary subunit gamma 4)
- GRIA2 (glutamate ionotropic receptor AMPA type subunit 2)
- ASIC1 (acid sensing ion channel subunit 1)
- MPP3 (MAGUK p55 scaffold protein 3)
- GRIA3 (glutamate ionotropic receptor AMPA type subunit 3)
- GRIK4 (glutamate ionotropic receptor kainate type subunit 4)
- PLPPR4 (phospholipid phosphatase related 4)
- GRM5 (glutamate metabotropic receptor 5)
- GPRIN1 (G protein regulated inducer of neurite outgrowth 1)
- CACNG3 (calcium voltage-gated channel auxiliary subunit gamma 3)
- LRFN5 (leucine rich repeat and fibronectin type III domain containing 5)
- NLGN4X (neuroligin 4 X-linked)
- GRIK5 (glutamate ionotropic receptor kainate type subunit 5)
- GRIN2C (glutamate ionotropic receptor NMDA type subunit 2C)
- LLGL1 (LLGL scribble cell polarity complex component 1)
- CACNG8 (calcium voltage-gated channel auxiliary subunit gamma 8)
- GRIA4 (glutamate ionotropic receptor AMPA type subunit 4)
- GRID1 (glutamate ionotropic receptor delta type subunit 1)
- SORCS3 (sortilin related VPS10 domain containing receptor 3)
- GRIN2B (glutamate ionotropic receptor NMDA type subunit 2B)
- GRIN3B (glutamate ionotropic receptor NMDA type subunit 3B)
- CACNG7 (calcium voltage-gated channel auxiliary subunit gamma 7)
- CACNG5 (calcium voltage-gated channel auxiliary subunit gamma 5)
- LRRC4 (leucine rich repeat containing 4)
- SLITRK1 (SLIT and NTRK like family member 1)
- GRIA1 (glutamate ionotropic receptor AMPA type subunit 1)
- GRIN2D (glutamate ionotropic receptor NMDA type subunit 2D)
- GRM1 (glutamate metabotropic receptor 1)
- DLG1 (discs large MAGUK scaffold protein 1)
- GRIK1 (glutamate ionotropic receptor kainate type subunit 1)
- SLITRK3 (SLIT and NTRK like family member 3)
- GRID2 (glutamate ionotropic receptor delta type subunit 2)
- CACNG2 (calcium voltage-gated channel auxiliary subunit gamma 2)
- LRRC4B (leucine rich repeat containing 4B)
- LRFN2 (leucine rich repeat and fibronectin type III domain containing 2)
- GRIK3 (glutamate ionotropic receptor kainate type subunit 3)
- LRFN1 (leucine rich repeat and fibronectin type III domain containing 1)
- GRIN2A (glutamate ionotropic receptor NMDA type subunit 2A)
- ATP2B4 (ATPase plasma membrane Ca2+ transporting 4)
- ADAM22 (ADAM metallopeptidase domain 22)
- SYNDIG1 (synapse differentiation inducing 1)
- GSG1L (GSG1 like)
- PTPRS (protein tyrosine phosphatase receptor type S)

Gene set: postsynaptic density membrane
Link: http://amigo.geneontology.org/amigo/term/GO:0098839
